# Premature canities

Organism: Homo sapiens
Source: DisGeNET, all sources
Class: Finding

Score 0.1 to 0.3 (33):
FAS, ATM, DKC1, EDN3, EDNRB, ELN, LMNA, KITLG, MITF, MYO5A, PARN, PAX3, RAB27A, SNAI2, SOX10, TERC, TERT, TFAP2A, WRN, RECQL4, ZMPSTE24, PTPN22, TINF2, MLXIPL, RTEL1,
WRAP53, NOP10, NHP2, ACD, USB1, STN1, CTC1, ADGRV1

UMLS: C0263498
